Organism: Mus musculus
Source: Mouse Genome Informatics, Mammalian Phenotype annotations of single-gene genotypes

Genes whose perturbation gives this phenotype (13):
- Pax3 (paired box 3): Pax3<tm1Buck>/Pax3<tm1Buck> PMID:21512107; Pax3<tm6.1(Pax8)Buck>/Pax3<tm6.1(Pax8)Buck> PMID:21512107; Pax3<tm6.1(Pax8)Buck>/Pax3<+> PMID:21512107; 1 more
- Wdr19 (WD repeat domain 19): Wdr19<twto>/Wdr19<twto> PMID:22228095
- Myf5 (myogenic factor 5): Myf5<tm1Jae>/Myf5<tm1Jae> PMID:1423602; Myf5<tm2(Myog)Jae>/Myf5<tm2(Myog)Jae> PMID:11060232; Myf5<tm2(Pdgfa)Sor>/Myf5<tm2(Pdgfa)Sor> PMID:11060232; 1 more
- Mecom (MDS1 and EVI1 complex locus): Mecom<tm1Mmor>/Mecom<tm1Mmor> PMID:9256345
- Knk: Knk/Knk<+> PMID:19877283
- Pax1 (paired box 1): Pax1<un-i>/Pax1<un-i> PMID:16093716
- Dmrt2 (doublesex and mab-3 related transcription factor 2): Dmrt2<tm1Rjo>/Dmrt2<tm1Rjo> PMID:16387292
- Rtel1 (regulator of telomere elongation helicase 1): Rtel1<tm1Pml>/Rtel1<tm1Pml> PMID:15210109
- Myf6 (myogenic factor 6): Myf6<tm1Eno>/Myf6<tm1Eno> PMID:9268580; Myf6<tm1Wb>/Myf6<tm1Wb> PMID:7588068
- Msgn1 (mesogenin 1): Msgn1<tm1Wb>/Msgn1<tm1Wb> PMID:11124811
- Prdm1 (PR domain containing 1, with ZNF domain): Prdm1<tm1Rob>/Prdm1<tm1Rob> PMID:15750184; Prdm1<tm2Rob>/Prdm1<tm2Rob> PMID:15750184
- Pdgfra (platelet derived growth factor receptor, alpha polypeptide): Pdgfra<tm2Sor>/Pdgfra<tm2Sor> PMID:9226440; Pdgfra<tm1Sor>/Pdgfra<tm1Sor> PMID:9226440
- Rbl2 (RB transcriptional corepressor like 2): Rbl2<tm1Mru>/Rbl2<tm1Mru> PMID:9806916

Further genes annotated to more specific terms (4):
Mesp2, Dll3, Aph1a, Disp1

Phenotype: abnormal myotome development
malformation of or absence of the part of the somite that develops into the musculature
Identifier: MP:0000737
Parent terms: is a abnormal myogenesis
Child terms with annotated genes: abnormal dermomyotome development (9)
